Organism: Homo sapiens
Source: miEAA, NPInter precursor

microRNAs (3):
- hsa-mir-98
- hsa-mir-99a
- hsa-mir-99b

microRNA set: NONHSAG024421
